# LIMK1 (LIM domain kinase 1)

Organism: Homo sapiens
Source: KEA3, HIPPIE library
Content: binding partners from HIPPIE

Interacting proteins (53):
- ABCA1 (ATP binding cassette subfamily A member 1)
- APP (amyloid beta precursor protein)
- ARRB1 (arrestin beta 1)
- ARRB2 (arrestin beta 2)
- ATRX (ATRX chromatin remodeler)
- BAD (BCL2 associated agonist of cell death)
- BLMH (bleomycin hydrolase)
- BMPR2 (bone morphogenetic protein receptor type 2)
- BRAF (B-Raf proto-oncogene, serine/threonine kinase)
- CDC42BPA (CDC42 binding protein kinase alpha)
- CDKN1C (cyclin dependent kinase inhibitor 1C)
- CFL1 (cofilin 1)
- CFL2 (cofilin 2)
- ELAVL1 (ELAV like RNA binding protein 1)
- ERBIN (erbb2 interacting protein)
- FBXO7 (F-box protein 7)
- FYN (FYN proto-oncogene, Src family tyrosine kinase)
- H1-1 (H1.1 linker histone, cluster member)
- HSP90AA1 (heat shock protein 90 alpha family class A member 1)
- HSP90AB1 (heat shock protein 90 alpha family class B member 1)
- HSPA4 (heat shock protein family A (Hsp70) member 4)
- HUNK (hormonally up-regulated Neu-associated kinase)
- ITGA1 (integrin subunit alpha 1)
- KIF23 (kinesin family member 23)
- LAMTOR1 (late endosomal/lysosomal adaptor, MAPK and MTOR activator 1)
- LATS1 (large tumor suppressor kinase 1)
- LIMK1 (LIM domain kinase 1)
- LIMK2 (LIM domain kinase 2)
- MAPK1 (mitogen-activated protein kinase 1)
- MAPK14 (mitogen-activated protein kinase 14)
- MBP (myelin basic protein)
- MFHAS1 (multifunctional ROCO family signaling regulator 1)
- MIIP (migration and invasion inhibitory protein)
- MMP14 (matrix metallopeptidase 14)
- NRG1 (neuregulin 1)
- OSBPL5 (oxysterol binding protein like 5)
- PAK1 (p21 (RAC1) activated kinase 1)
- PAK2 (p21 (RAC1) activated kinase 2)
- PAK4 (p21 (RAC1) activated kinase 4)
- POLR2D (RNA polymerase II subunit D)
- PRKACA (protein kinase cAMP-activated catalytic subunit alpha)
- PXN (paxillin)
- ROCK1 (Rho associated coiled-coil containing protein kinase 1)
- RRAS (RAS related)
- RTEL1 (regulator of telomere elongation helicase 1)
- SARNP (SAP domain containing ribonucleoprotein)
- SH3PXD2B (SH3 and PX domains 2B)
- SRPK1 (SRSF protein kinase 1)
- SSH1 (slingshot protein phosphatase 1)
- SSH3 (slingshot protein phosphatase 3)
- TADA3 (transcriptional adaptor 3)
- UXT (ubiquitously expressed prefoldin like chaperone)
- YWHAZ (tyrosine 3-monooxygenase/tryptophan 5-monooxygenase activation protein zeta)
